Compounds and their targets, DGIdb
Organism: Homo sapiens
Each line gives the genes, then the name.

IDO1 (TTD) -> Azetidine derivative 5
IDO1 (TTD) -> Biphenyl derivative 1
IDO1 (TTD) -> Cyclic hydroxamate derivative 1
IDO1 (TTD) -> Five-membered heteroaromatic compound 3
IDO1 (TTD) -> Indazole derivative 4
IDO1 (TTD) -> PMID29473428-Compound-11
IDO1 (TTD) -> PMID29473428-Compound-15
IDO1 (TTD) -> PMID29473428-Compound-22
IDO1 (TTD) -> PMID29473428-Compound-34
IDO1 (TTD) -> PMID29473428-Compound-43
IDO1 (TTD) -> PMID29473428-Compound-48
IDO1 (TTD) -> PMID29473428-Compound-59
IDO1 (TTD) -> PMID29473428-Compound-60
IDO1 (TTD) -> PMID29473428-Compound-71
IDO1 (TTD) -> PMID29473428-Compound-80
IDO1 (TTD); IDO2 (TTD); TDO2 (TTD) -> 2,3-diamino-benzo[b]thiophene derivative 2
IDO1 (TTD); IDO2 (TTD); TDO2 (TTD) -> PMID27172114-Compound-30
IDO1 (TTD); IDO2 (TTD); TDO2 (TTD) -> 2,3-diamino-benzo[b]thiophene derivative 4
IDO1 (TTD); IDO2 (TTD); TDO2 (TTD) -> 2,3-diamino-benzo[b]thiophene derivative 5
IDO1 (TTD); IDO2 (TTD); TDO2 (TTD) -> 2,3-diamino-benzo[b]thiophene derivative 6
IDO1 (TTD); IDO2 (TTD); TDO2 (TTD) -> 2,3-diamino-benzo[b]thiophene derivative 8
IDO1 (TTD); IDO2 (TTD); TDO2 (TTD) -> 2,3-diamino-benzo[b]thiophene derivative 1
IDO1 (TTD); IDO2 (TTD); TDO2 (TTD) -> 2,3-diamino-benzo[b]thiophene derivative 7
IDO1 (TTD); TDO2 (TTD) -> PMID29473428-Compound-76
IDO1 (TTD); TDO2 (TTD) -> Indazole derivative 3
IDO1 (TTD); TDO2 (TTD) -> 2,3-diamino-benzo[b]thiophene derivative 3
IDO1 (inhibitor; ChEMBL, GuideToPharmacology, TTD) -> LINRODOSTAT
IDO1 (inhibitor; ChEMBL, GuideToPharmacology, TTD) -> EPACADOSTAT
IDO1 (inhibitor; GuideToPharmacology) -> 1-METHYL-L-TRYPTOPHAN
IDO1 (inhibitor; GuideToPharmacology) -> AMG-1
IDO1 (inhibitor; GuideToPharmacology) -> LW106
IDO1 (inhibitor; GuideToPharmacology); IDO2 (inhibitor; GuideToPharmacology) -> TRYPTANTHRIN 5I
IDO1 (inhibitor; GuideToPharmacology); STAT3 (inhibitor; GuideToPharmacology) -> COMPOUND 8U [PMID: 31999451]
IDO1 (inhibitor; GuideToPharmacology, TTD) -> PF-06840003
IDO2 (inhibitor; GuideToPharmacology) -> EXAMPLE 184 [WO2014186035]
IDS (TTD) -> Recombinant human iduronate-2-sulfatase
IDS (TdgClinicalTrial) -> IDURONATE-2 SULFATASE
IFNA1 (NCI) -> CL 246738
IFNA1 (NCI) -> CORYNEBACTERIUM GRANULOSUM P40
IFNA1 (NCI); ADA (NCI); NFE2L2 (NCI) -> RECOMBINANT PROTHYMOSIN ALPHA
